Organism: Homo sapiens
Source: Orphanet rare diseases and associated genes

Associated genes (3):
- SMPX (small muscle protein X-linked): disease-causing germline mutation(s), PMID:20301607 PMID:24148127
- COL4A6 (collagen type IV alpha 6 chain): disease-causing germline mutation(s), PMID:23714752
- PRPS1 (phosphoribosyl pyrophosphate synthetase 1): disease-causing germline mutation(s), PMID:20301607 PMID:24148127

Disease: X-linked non-syndromic genetic deafness
Identifier: ORPHA:90625
Parent terms: is a Rare non-syndromic genetic deafness
